# NONHSAG041576

Organism: Homo sapiens
Source: miEAA, NPInter mature

microRNAs (4):
hsa-miR-135b-5p, hsa-miR-384, hsa-miR-543, hsa-miR-665
